Gene set: abnormality of cells of the monocyte/macrophage lineage
Species: Homo sapiens
Database: Harmonizome dataset GWASdb SNP-Phenotype Associations
Link: http://jjwanglab.org/gwasdb/gwasdb2/gwasdb2/go_trait/HP:0012144
Set type: phenotype
Association: gene-phenotype associations by manual GWAS curation
Measurement: genetic association by data aggregation from genome-wide association and other genetic association studies

Genes (92):
ACKR1, ITGA4, IRF8, CARD9, MTARC1, SLC22A3, PRKAG2, MGAT1, LDLRAD3, ZFAT, WWC1, DDX20, PLXDC2, EYA2, SGCZ, COL4A3, SYT14, NRXN3, INKA2, CDHR3, AFAP1, FER, LOC100506944, MAN2A1, PODXL,
SRPK2, GLIPR1, LEMD3, DNM3, TFDP1, BMERB1, ING3, PBX1, TMC1, MS4A14, DRC8, KIN, SMAD7, KRR1, RYR3, LNPK, DHRS12, UBASH3B, PTPRD, LVRN, LOC440704, ITGB8, APBB1IP, COL4A1, COL23A1,
SORL1, ARHGAP8, CCR3, C5orf63, COL19A1, ERBB4, CXCR6, TMTC1, LUZP2, PTGR1, RBFOX1, PAX5, HIGD1C, CDC42BPA, EIF3L, CSGALNACT2, MARCHF1, MTAP, PAIP2B, INTS3, IL4I1, SMOC2, RASGEF1A, CELF4, NUP62,
XPO4, UNC13C, ATF5, DGKH, PKN2, LOC729950, RBFOX2, KIAA0825, GPC6, NTM, PDZD2, CADPS, LRP1B, USH2A, CSMD1, GLT1D1, BMPR2
